Organism: Mus musculus
Source: Gene Ontology annotations
Aspect: molecular function
Evidence codes: IPI physical interaction

Genes annotated directly (1):
- Il33 (interleukin 33): enables, IPI with Il1rl1 PMID:29045903

GO term: interleukin-33 receptor binding
Binding to an interleukin-33 receptor.
Identifier: GO:0002112
Parent terms: is a cytokine receptor binding
